# sperm end piece (GO:0097229)

Organism: Homo sapiens
Source: miEAA, GO Annotations indirect mature

microRNAs (55):
- hsa-miR-1-3p
- hsa-miR-1185-5p
- hsa-miR-124-3p
- hsa-miR-1273h-3p
- hsa-miR-130b-5p
- hsa-miR-1915-5p
- hsa-miR-208a-5p
- hsa-miR-208b-5p
- hsa-miR-3124-3p
- hsa-miR-3125
- hsa-miR-3140-3p
- hsa-miR-3166
- hsa-miR-339-5p
- hsa-miR-3678-3p
- hsa-miR-3679-5p
- hsa-miR-3916
- hsa-miR-3941
- hsa-miR-4272
- hsa-miR-4275
- hsa-miR-4433b-5p
- hsa-miR-4496
- hsa-miR-4641
- hsa-miR-4643
- hsa-miR-4646-3p
- hsa-miR-466
- hsa-miR-4672
- hsa-miR-4690-3p
- hsa-miR-4694-5p
- hsa-miR-4753-3p
- hsa-miR-4771
- hsa-miR-4789-3p
- hsa-miR-502-5p
- hsa-miR-548as-3p
- hsa-miR-5685
- hsa-miR-583
- hsa-miR-586
- hsa-miR-6124
- hsa-miR-6508-5p
- hsa-miR-651-3p
- hsa-miR-6516-5p
- hsa-miR-6771-3p
- hsa-miR-6787-3p
- hsa-miR-6809-3p
- hsa-miR-6818-3p
- hsa-miR-6841-3p
- hsa-miR-6859-5p
- hsa-miR-7-1-3p
- hsa-miR-7-2-3p
- hsa-miR-7158-5p
- hsa-miR-767-3p
- hsa-miR-7702
- hsa-miR-7977
- hsa-miR-8060
- hsa-miR-8063
- hsa-miR-8067
